Organism: Drosophila melanogaster
Source: Alliance of Genome Resources curated wild-type expression

Genes expressed here (1):
- Or56a (Odorant receptor 56a): (adult stage, in situ reporter) PMID:32142695; (adult stage, in situ reporter); 4 more

Structure: adult olfactory receptor neuron Or56a
Adult olfactory receptor neuron (ORN) that expresses Or56a and Or33a (Stensmyr et al., 2012). Its dendrite transduces signals from antennal basiconic sensillum ab4 and it detects geosmin (via the Or56a receptor), which indicates the presence of harmful microbes (Stensmyr et al., 2012). Its axon innervates the DA2 glomerulus in the ipsilateral antennal lobe, then crosses the midline via the antennal commissure to innervate the contralateral antennal lobe glomerulus DA2 (Stocker et al., 1990; Stensmyr et al., 2012). It expresses sNPF (Carlsson et al., 2010). It develops from an Nab precursor (Benton et al., 2025). There are approximately 20 of these cells on each side (Benton et al., 2025).
Identifier: FBbt:00067063
Synonyms: adult olfactory receptor neuron Or56a/33a; adult ORN Or33a; adult ORN Or56a; adult ORN Or56a/33a; ORN (Or56a); ORN ab4B
Parent terms: is a sNPF neuron; is a antennal olfactory receptor neuron of basiconic sensillum; is a bilateral antennal lobe receptor neuron; is a adult neurosecretory neuron; is a adult peptidergic neuron
